Organism: Homo sapiens
Source: DSigDB
Evidence: approved drug, ChEMBL activity

Targets (6):
- CYP2C19 (cytochrome P450 family 2 subfamily C member 19): AC50 31622.8 nM; Potency 31622.8 nM
- CYP3A4 (cytochrome P450 family 3 subfamily A member 4)
- CYP1A2 (cytochrome P450 family 1 subfamily A member 2)
- POLK (DNA polymerase kappa): Potency 28183.8 nM
- SLC22A2 (solute carrier family 22 member 2)
- CYP2D6 (cytochrome P450 family 2 subfamily D member 6 (gene/pseudogene))

Compound: cimetidine
